Organism: Mus musculus
Source: Rat Genome Database disease ontology annotations
Evidence codes: IAGP association of genotype and phenotype; ISO sequence orthology

Genes annotated directly (4):
- Col7a1 (collagen, type VII, alpha 1): IAGP from MouseDO; ISO from ClinVar PMID:10084325; ISO PMID:38722855
- Epn3 (epsin 3): ISO from ClinVar PMID:25741868
- Grip1 (glutamate receptor interacting protein 1): IAGP from MouseDO
- Mmp1b (matrix metallopeptidase 1b (interstitial collagenase)): ISO from ClinVar PMID:25741868

Disease: recessive dystrophic epidermolysis bullosa
An epidermolysis bullosa dystrophica characterized by recurrent blistering at the level of the sublamina densa beneath the cutaneous basement membrane; it has material basis in homozygous or compound heterozygous mutation in the gene encoding type VII collagen (COL7A1) on chromosome 3p21.
Identifier: DOID:0060642
Synonyms: autosomal recessive dystrophic epidermolysis bullosa generalisata gravis; autosomal recessive dystrophic epidermolysis bullosa, Hallopeau-Siemens type; autosomal recessive epidermolysis bullosa dystrophica inversa; dystrophic epidermolysis bullosa, autosomal recessive; epidermolysis bullosa dystrophica, AR; epidermolysis bullosa dystrophica, autosomal recessive
Parent terms: is a autosomal recessive disease; is a epidermolysis bullosa dystrophica
